Organism: Homo sapiens
Source: ENCORI (starBase), predicted sites supported by Argonaute CLIP-seq

Targets (2213):
AAK1, ABCA1, ABCC5, ABCD3, ABCE1, ABCF2, ABHD10, ABHD12, ABHD17B, ABHD2, ABHD3, ABI2, ABL1, ABL2, ABLIM1, ABRAXAS2, ABTB2, AC004922.1, AC010323.1, AC010463.1, AC012213.5, AC018809.3, AC027644.4, AC068946.2, AC079594.1,
AC118553.2, AC124312.1, AC132217.2, AC136475.9, ACADSB, ACAT2, ACBD3, ACBD5, ACSL1, ACSL3, ACSL4, ACTL6A, ACVR1, ACVR2B, ADAM23, ADAM9, ADAR, ADARB1, ADCY1, ADCY2, ADCY9, ADGRB3, ADGRF5, ADGRL1, ADIPOR2,
ADNP2, ADPRH, ADRA2A, AFAP1L1, AFF1, AFF4, AFG3L2, AGAP1, AGFG1, AGO1, AGO3, AGO4, AGPAT3, AGRN, AGTPBP1, AHDC1, AHR, AHRR, AIDA, AJUBA, AK2, AK4, AKAP1, AKAP11, AKAP9,
AKIRIN2, AKTIP, AL033529.1, AL035461.3, AL049844.1, AL121758.1, AL135905.2, AL358113.1, AL451062.2, AL591806.2, ALB, ALCAM, ALDH3A2, ALG13, ALPP, AMER1, AMMECR1, AMOTL1, AMOTL2, AMPD3, ANAPC15, ANGEL2, ANKFY1, ANKIB1, ANKLE2,
ANKRD12, ANKRD13C, ANKRD28, ANKRD29, ANKRD52, ANKRD54, ANO6, ANTXR2, ANXA4, AP1G1, AP1S3, AP3M1, AP4E1, APCDD1, APH1A, APMAP, APPL1, AQP1, AR, ARAP2, ARCN1, ARF4, ARFGEF1, ARHGAP1, ARHGAP12,
ARHGAP17, ARHGAP24, ARHGAP31, ARHGAP35, ARHGAP42, ARHGAP5, ARHGEF12, ARHGEF17, ARHGEF26, ARID3A, ARID4A, ARID4B, ARIH1, ARK2C, ARK2N, ARL1, ARL13B, ARL4A, ARL6IP1, ARL8B, ARLN, ARMC5, ARMH3, ARPC1A, ARPC5L,
ARPP19, ARRB1, ARRDC3, ASAP1, ASB1, ASB6, ASF1A, ASH1L, ASIC1, ASPH, ATG101, ATG14, ATG16L1, ATG2A, ATG2B, ATG4D, ATG9A, ATL3, ATM, ATMIN, ATP11A, ATP11B, ATP13A3, ATP2A2, ATP2B1,
ATP2B2, ATP2B4, ATP2C1, ATP5MJ, ATP5PB, ATP6AP2, ATP6V0A1, ATP6V0B, ATP6V0D1, ATP6V0E1, ATP6V1B2, ATP6V1C1, ATP6V1D, ATP8A1, ATRAID, ATRN, ATXN1, ATXN2, ATXN3, ATXN7L1, AXL, AZIN1, B2M, B3GAT3, B4GALT2,
B4GALT5, B4GALT6, BAALC, BABAM1, BACE1, BAG3, BAG5, BAHD1, BAK1, BAMBI, BASP1, BAZ2A, BBS7, BBX, BCAP29, BCAS1, BCAT1, BCCIP, BCL11A, BCL2L11, BCL2L13, BCL2L2, BCL2L2-PABPN1, BCL7A, BCL9L,
BECN1, BEND4, BEX3, BHLHE40, BHLHE41, BICD2, BIRC5, BIRC6, BLCAP, BMP6, BMPR2, BNC2, BRK1, BRMS1L, BROX, BRWD1, BRWD3, BTBD10, BTBD3, BTBD7, BTF3L4, BTG1, BTG3, BUB3, BUD23,
C12orf75, C12orf76, C19orf12, C19orf53, C1orf116, C1orf198, C1S, C2orf68, C5, C5orf24, C6orf120, C6orf62, CA12, CAAP1, CABLES1, CACUL1, CADM1, CADM2, CALD1, CALM1, CALM2, CALU, CAMK2D, CAMK2N1, CAMK2N2,
CAMSAP2, CAMTA1, CAND1, CANX, CAP1, CAPRIN1, CAPRIN2, CAPZB, CARHSP1, CASP8, CAV2, CAVIN1, CBFB, CBX1, CBX6, CBX7, CBY1, CC2D1B, CCDC126, CCDC137, CCDC3, CCDC32, CCDC6, CCDC71L, CCDC88A,
CCDC92, CCN1, CCNA2, CCND2, CCND3, CCNF, CCNG2, CCNI, CCNY, CCP110, CCSAP, CCT6A, CD151, CD200R1, CD276, CD2AP, CD302, CD44, CD69, CD93, CDAN1, CDC14A, CDC37L1, CDC42, CDC42BPB,
CDC42EP3, CDC42EP4, CDC42SE2, CDC50A, CDC73, CDCA7L, CDH13, CDK19, CDK2, CDK2AP2, CDK5R1, CDK6, CDK8, CDKN1A, CDS1, CDV3, CDYL, CEBPG, CELF2, CELSR2, CEMIP, CEMIP2, CENPN, CENPQ, CENPX,
CEP120, CEP164, CEP350, CEP44, CEP55, CEP57, CEP97, CERCAM, CERS6, CFL2, CFLAR, CHD1, CHD5, CHD7, CHD9, CHERP, CHIC1, CHML, CHMP1B, CHMP3, CHMP7, CHRM2, CHTOP, CHUK, CHURC1,
CIAO1, CIP2A, CIT, CKAP2, CLCC1, CLCN3, CLCN5, CLCN6, CLDN1, CLDND1, CLIC4, CLIP1, CLIP4, CLN6, CLOCK, CLSTN3, CLTC, CLU, CLUH, CMKLR1, CMPK1, CMTM3, CMTM6, CMTR1, CMYA5,
CNIH1, CNIH4, CNNM3, CNOT1, CNOT12, CNOT2, CNOT4, CNOT6, CNOT6L, CNOT7, CNPY3, CNR1, CNTNAP2, COG5, COL18A1, COL4A1, COL4A2, COL6A1, COLGALT1, COMMD6, COQ9, CORO1A, COX10, COX18, COX20,
COX5B, COX7A2L, CPA4, CPD, CPEB2, CPEB4, CPOX, CPPED1, CPS1, CR2, CRAMP1, CREB1, CREB3L2, CREB5, CREBZF, CRELD1, CRIM1, CRKL, CRLS1, CRTC3, CRY1, CRY2, CRYBG3, CSDE1, CSF1,
CSGALNACT1, CSK, CSNK1A1, CSNK1G1, CSNK2A1, CSRNP1, CSRNP3, CSTB, CTBP2, CTDSP1, CTDSPL, CTSA, CTSB, CUL3, CUL5, CUX1, CX3CL1, CXCL12, CXCL6, CYB561, CYB561A3, CYB5R4, CYBRD1, CYLD, CYP20A1,
CYRIA, CYTH1, CYTH3, CZIB, DAAM1, DAB2, DAD1, DAPK1, DAPK3, DARS1, DAZAP2, DCAF10, DCAF8, DCBLD2, DCP1A, DCP2, DCTN4, DCUN1D1, DCUN1D3, DCUN1D4, DDI2, DDN, DDX17, DDX3X, DDX3Y,
DDX46, DDX5, DDX54, DDX6, DEDD, DEF8, DEK, DENND10, DENND4C, DENND6A, DEPDC1, DEPP1, DFFA, DGCR2, DGKE, DGKH, DHDDS, DICER1, DIP2B, DIPK2A, DKC1, DKK1, DKK3, DLC1, DLD,
DLG5, DMKN, DMPK, DMRT3, DMRTA2, DNAJB12, DNAJB9, DNAJC24, DNAJC3, DNAJC5, DNM1L, DNM2, DNM3, DOCK6, DORIP1, DPP3, DPP8, DPPA4, DPYSL2, DRAM1, DSC2, DSEL, DSN1, DST, DSTYK,
DUS4L-BCAP29, DUSP22, DUSP3, DUT, DYNC1LI2, DYNLL2, DYRK1A, DYRK1B, DYRK2, E2F1, E2F3, E2F7, EDEM1, EDIL3, EDN1, EDNRA, EEIG1, EFCAB14, EFNA4, EFNB1, EFNB2, EFR3A, EGLN3, EGR3, EHD4,
EIF2AK1, EIF2AK2, EIF2AK3, EIF2AK4, EIF4E2, EIF4E3, EIF4G2, EIF4H, EIF5, EIF5A2, ELAPOR2, ELF1, ELK3, ELL2, ELMO1, EMG1, EMSY, ENDOD1, ENPP4, ENPP5, ENSA, ENTPD5, EOGT, EP300, EP400,
EPAS1, EPB41L1, EPB41L2, EPB41L3, EPB41L5, EPC1, EPC2, EPDR1, EPG5, EPHA4, EPHB4, EPS15, ERAP1, ERBB3, ERBIN, ERC1, ERCC6, EREG, ERGIC1, ERLIN1, ERMP1, ERP44, ERRFI1, ESR1, ETHE1,
ETNK1, ETS1, ETV1, ETV3, ETV5, EXOC5, EYA3, EZH1, F11R, F3, FADS1, FADS2, FAF2, FAM110C, FAM120A, FAM135A, FAM13A, FAM13B, FAM169A, FAM216A, FAM219A, FAM222A, FAM222B, FAM234A, FAM43A,
FAM81A, FANCA, FANCL, FANCM, FASTK, FASTKD4, FAT3, FAXC, FBN1, FBXL5, FBXO10, FBXO28, FBXO31, FBXO45, FBXO9, FBXW11, FCHO2, FEM1B, FERMT2, FGF2, FHIP2A, FHIP2B, FICD, FIGN, FILIP1L,
FIRRM, FJX1, FKBP9, FKTN, FLOT2, FMNL3, FMR1, FNBP1, FNBP1L, FNBP4, FNDC3A, FOSL1, FOSL2, FOXA1, FOXF1, FOXF2, FOXJ3, FOXK2, FOXP1, FOXQ1, FOXRED2, FRMD6, FRS2, FRY, FRZB,
FSCN1, FUBP1, FUCA2, FUT9, FXN, FXR1, FYCO1, FZD3, FZD4, FZD5, FZD6, G0S2, G3BP1, G3BP2, G6PD, GAB1, GABRA1, GADD45A, GADD45B, GALC, GALNT13, GALNT4, GAN, GAP43, GAPVD1,
GAREM1, GAS1, GASK1B, GATAD1, GATAD2B, GATD1, GBF1, GBP3, GCC2, GCLC, GDA, GFAP, GFOD1, GFRA1, GGA1, GGA2, GID8, GIT2, GLE1, GLRA3, GLRX5, GMEB1, GMFB, GNAI1, GNAQ,
GNB5, GNL3L, GNPNAT1, GNPTAB, GNS, GOLGB1, GOLM1, GOLT1B, GOPC, GORASP1, GORASP2, GPAM, GPATCH2, GPATCH8, GPCPD1, GPER1, GPR107, GPR137C, GPR155, GPR161, GPR176, GPR180, GPRC5A, GPRC5B, GPT2,
GRAMD1A, GRAMD1B, GRB10, GRHL1, GRK2, GRK3, GRSF1, GSE1, GTF3C4, GTPBP10, GUCY1A1, H6PD, HABP4, HACD2, HACD3, HADHA, HADHB, HAUS6, HBP1, HBS1L, HCCS, HCFC2, HDDC2, HDGF, HEATR5A,
HECA, HECTD1, HEG1, HES1, HEY2, HHEX, HIF1A, HIF1AN, HIP1, HIP1R, HIPK3, HIVEP2, HK2, HLA-B, HLF, HMBOX1, HMCES, HMGA2, HMGB3, HNRNPUL1, HOMER1, HOXA1, HOXA3, HOXA5, HOXB3,
HOXC11, HOXC8, HOXD1, HPGD, HPRT1, HSD17B11, HSP90AA1, HSP90B1, HSPA13, HSPA8, HTATIP2, HYCC2, IBA57, ICMT, ICOSLG, IER3IP1, IER5L, IFIT5, IFITM1, IFNAR1, IFNAR2, IFRD2, IGDCC3, IGF1, IGF2,
IGF2BP1, IGF2R, IGFBP5, IKBIP, IKBKB, IKZF2, IKZF5, IL1RAP, IL6ST, ILF3, IMPACT, IMPDH1, INHBA, INHBB, INO80, INSIG1, INTS6L, IPO8, IPO9, IQANK1, IQSEC2, IRAK2, IRF1, IRF2BP2, IRF2BPL,
IRF8, IRX4, ISCA1, ISY1-RAB43, ITCH, ITGA11, ITGA3, ITGA4, ITGA5, ITGA6, ITGB8, ITPA, ITPK1, ITPKB, ITPR1, ITPRIPL2, ITSN1, ITSN2, JADE1, JAG2, JAK1, JAKMIP1, JARID2, JCAD, JMY,
JPT2, JTB, KAT6A, KAT7, KATNAL1, KATNBL1, KAZN, KBTBD2, KBTBD6, KBTBD8, KCNC2, KCNJ10, KCTD10, KCTD15, KCTD20, KDM2A, KDM5B, KDM6B, KHDRBS1, KIAA0232, KIAA0319L, KIAA1191, KIAA1217, KIAA1549, KIF13A,
KIF14, KIF16B, KIF1A, KIF1B, KIF23, KIF3A, KIF5A, KIF5C, KIT, KLC2, KLF10, KLF11, KLF13, KLF3, KLF4, KLF5, KLF6, KLF7, KLHL18, KLHL2, KLHL20, KLHL21, KLHL28, KLHL3, KLHL5,
KLLN, KMT2A, KMT2B, KMT2C, KMT2E, KNL1, KPNA1, KPNB1, LAMB2, LAMC1, LAMP1, LAMP2, LAMP3, LAPTM4A, LARP1, LARP1B, LARP4, LARP4B, LARS1, LASP1, LBH, LBR, LCLAT1, LCOR, LCORL,
LCP1, LDAF1, LDB3, LDLR, LDLRAD3, LDOC1, LEFTY1, LEPROTL1, LGALSL, LIG4, LIMA1, LIMK1, LIN7B, LIPA, LIPG, LMAN1, LMBR1, LMLN, LMO7, LMTK2, LNPEP, LNX2, LONP2, LONRF1, LONRF2,
LONRF3, LPGAT1, LPIN1, LPP, LRIG1, LRP12, LRP6, LRP8, LRPAP1, LRPPRC, LRRC41, LRRC57, LRRC58, LRRK2, LSM14A, LSM14B, LTAP1, LTBP1, LTBP2, LTBP4, LTO1, LYPLA1, LYRM2, LYRM7, LYSMD2,
LYSMD3, LZIC, M6PR, MAB21L1, MACIR, MAF, MAF1, MAFB, MAFF, MAFG, MAGOHB, MAK16, MALT1, MAML1, MAML3, MAN1C1, MANBAL, MAP1B, MAP2K1, MAP3K1, MAP3K11, MAP3K12, MAP3K14, MAP3K2, MAP3K20,
MAP3K3, MAP3K5, MAP3K9, MAP4, MAP4K4, MAP4K5, MAP7, MAPK1, MAPK10, MAPK6, MAPRE1, MAPRE3, MARCHF7, MARK3, MASTL, MAT2B, MATCAP2, MB21D2, MBD2, MBD4, MBNL1, MBNL3, MCC, MCM7, MCPH1,
MDFIC, MDM4, MECP2, MED13L, MED14, MED15, MED6, MED7, MED9, MEF2A, MEMO1, MET, METTL14, MEX3D, MFF, MFSD8, MGA, MGAT4A, MGRN1, MICAL2, MICU3, MID1, MID1IP1, MIDN, MIEF1,
MIER1, MIER3, MIGA1, MIGA2, MIMS1, MINDY2, MIOS, MKLN1, MKRN1, MKRN3, MLEC, MLLT1, MLLT10, MLLT6, MLXIP, MMACHC, MMD, MMGT1, MMP14, MMP15, MNT, MOB3A, MPDU1, MPDZ, MPHOSPH9,
MPPED2, MPRIP, MRAS, MREG, MRPS25, MS4A1, MSANTD4, MSI2, MSMO1, MSTO1, MTA2, MTCL1, MTF1, MTHFR, MTMR1, MTMR10, MTMR12, MTMR4, MTMR6, MTMR9, MTPN, MTRFR, MTSS2, MTURN, MTX3,
MVK, MXD1, MXI1, MYADM, MYB, MYBL1, MYH10, MYLIP, MYNN, MYO10, MYO9A, MYT1L, NAA30, NAA40, NAA50, NAB1, NABP1, NACC2, NAGA, NAGK, NAP1L1, NAT14, NAV2, NBL1, NCAM1,
NCAPD2, NCEH1, NCKAP5, NCKIPSD, NCLN, NCOA1, NCOA3, NCOA7, NDEL1, NDST1, NDUFA7, NDUFAF3, NECTIN1, NEDD4L, NEGR1, NETO2, NEU3, NF2, NFAT5, NFATC2IP, NFE2L1, NFIA, NFIB, NFIC, NFIX,
NFYC, NIBAN1, NID1, NIN, NIPA1, NKAPD1, NKIRAS1, NKX3-2, NME7, NMI, NNT, NOG, NOL10, NOL4L, NOTCH1, NOVA1, NOVA2, NPAS2, NPAT, NPEPL1, NPHP3, NPLOC4, NPNT, NPTN, NPTX1,
NPY1R, NR2C2, NR2C2AP, NR3C1, NRARP, NRBF2, NRBP1, NREP, NRP1, NRP2, NSD2, NSD3, NSG1, NSL1, NT5C2, NT5DC3, NT5E, NUCKS1, NUDT10, NUDT8, NUFIP2, NUP50, NUP54, NUP58, NUS1,
NXF1, NXPE3, OAS3, OCRL, OGA, OGG1, OGT, ONECUT2, ORAI1, ORMDL1, OSBP, OSBPL10, OSBPL11, OSBPL1A, OSR2, OSTF1, OTUD3, OTUD4, OTUD5, P3H1, PABPN1, PACS1, PAFAH1B1, PAFAH1B2, PAFAH1B3,
PAGR1, PAICS, PALM, PALS1, PAN3, PANK2, PANK3, PANX1, PAPOLA, PAQR8, PARD6B, PARP1, PARVA, PATL1, PAX6, PBXIP1, PCDHA1, PCDHA10, PCDHA11, PCDHA12, PCDHA13, PCDHA2, PCDHA3, PCDHA4, PCDHA5,
PCDHA6, PCDHA7, PCDHA8, PCDHA9, PCDHAC1, PCDHAC2, PCGF5, PCMTD1, PCNX1, PCNX3, PCYOX1, PDCD10, PDCD1LG2, PDCD6-AHRR, PDE2A, PDE4B, PDE4D, PDE4DIP, PDGFB, PDGFRA, PDIA3, PDIK1L, PDK1, PDK4, PDLIM1,
PDLIM5, PDRG1, PDS5A, PDSS2, PDZD11, PDZD8, PEA15, PEAK1, PECAM1, PELI1, PER1, PEX26, PEX5L, PFKFB3, PFN2, PGAP1, PGAP6, PGM2L1, PGM5, PGP, PGRMC1, PHACTR2, PHACTR4, PHAF1, PHAX,
PHB1, PHC3, PHF12, PHF14, PHF20, PHF23, PHF3, PHGDH, PHLDB2, PHLPP2, PHTF2, PI4K2B, PI4KA, PICALM, PIGA, PIGK, PIGS, PIGY, PIK3CA, PIK3CB, PIK3R1, PIK3R3, PIKFYVE, PINK1, PIP4P1,
PITPNA, PKD2, PKDCC, PKIA, PKMYT1, PLAG1, PLCB1, PLCL2, PLEKHA3, PLEKHB2, PLEKHF2, PLEKHH1, PLLP, PLPBP, PLSCR3, PLSCR4, PLXDC2, PLXNA2, PLXND1, PML, PNKD, PNMA1, PNPLA6, PNPO, PNRC1,
PNRC2, POC1B-GALNT4, PODXL, POFUT1, POGZ, POLDIP3, POLE4, POLQ, POLR1F, POLR3H, POP7, POU3F2, PPARG, PPHLN1, PPIB, PPIG, PPM1L, PPP1CB, PPP1R12A, PPP1R12B, PPP1R14A, PPP1R14C, PPP1R15B, PPP1R16A, PPP1R16B,
PPP1R21, PPP1R3B, PPP1R9A, PPP2CA, PPP2CB, PPP2R1B, PPP2R5E, PPP3CA, PPP6R1, PPP6R2, PPP6R3, PRAG1, PRELID3B, PREX1, PRKAA1, PRKAA2, PRKACB, PRKAG2, PRKAR1A, PRKCB, PRKCH, PRKD3, PRNP, PROX1, PRR14L,
PRR15, PRRG4, PRUNE2, PSAP, PSD, PSD3, PSEN1, PSMD12, PSMD9, PSME4, PSMF1, PSMG1, PTEN, PTGES3, PTGFRN, PTN, PTP4A1, PTPN1, PTPN14, PTPN2, PTPN3, PTPN4, PTPN9, PTPRA, PTPRD,
PTPRG, PTPRT, PUDP, PUF60, PURB, PXDN, PXK, PXYLP1, PYURF, QDPR, QKI, QSER1, QTRT2, R3HDM1, R3HDM4, RAB10, RAB11FIP2, RAB11FIP4, RAB11FIP5, RAB12, RAB14, RAB1B, RAB21, RAB30, RAB31,
RAB34, RAB3GAP1, RAB40C, RAB43, RAB5A, RAB5B, RAB8A, RAB8B, RABGAP1, RABGEF1, RAC2, RACGAP1, RALGPS2, RALY, RAN, RANBP6, RAP1A, RAP2C, RAPGEF2, RAPGEF5, RASA1, RASD1, RASGEF1A, RASGRF2, RASL11B,
RASSF3, RASSF5, RASSF8, RB1, RBAK, RBBP6, RBBP8, RBFOX2, RBM17, RBM20, RBM24, RBM25, RBM47, RBMX, RBSN, RC3H2, RCC2, RCCD1, RCOR1, RDH11, RDX, RELCH, RER1, REXO1, RFWD3,
RFX3, RFX7, RGMA, RHOA, RHOB, RHOT2, RIC8A, RIMS4, RLIM, RMND5A, RNF103-CHMP3, RNF11, RNF128, RNF141, RNF145, RNF150, RNF152, RNF213, RNF217, RNF24, RNF38, RNF41, RNPEPL1, RO60, ROBO1,
ROCK2, ROGDI, RORB, RORC, RPA2, RPL37A, RPL7L1, RPN1, RPRD1A, RPRD1B, RPRD2, RPS6KA2, RPS6KA3, RPS6KA5, RRAGD, RRP1B, RSBN1L, RSRP1, RTCA, RTKN, RTL6, RTL8A, RTN1, RTN3, RTN4,
RUBCN, RUFY2, RUNDC1, RUNX1, RUNX1T1, RUNX3, RXRA, RXYLT1, S1PR1, SACK1D, SACM1L, SACS, SAMD10, SAMD8, SAMTOR, SAR1B, SASH1, SATB1, SATB2, SBF2, SBNO1, SC5D, SCAF11, SCAI, SCAMP2,
SCAMP5, SCAP, SCARA3, SCCPDH, SCML2, SCN1A, SCN1B, SCO1, SCP2, SDC4, SDE2, SDHAF2, SEC11A, SEC16A, SEC22A, SEC23B, SEC23IP, SECISBP2L, SEL1L, SEL1L3, SELENOF, SELENOI, SELENOT, SEMA3A, SEMA4B,
SEMA7A, SEPTIN11, SEPTIN2, SEPTIN4, SEPTIN9, SERBP1, SERINC3, SERPINE1, SERTAD2, SESN2, SESN3, SESTD1, SETD5, SETD7, SFMBT1, SFXN5, SGK3, SGMS1, SGTB, SH2B3, SH3BGRL2, SH3BP5, SH3PXD2A, SHANK2, SHE,
SHOC2, SHTN1, SIGMAR1, SIK1, SIKE1, SIN3A, SIPA1L2, SIRT7, SIX4, SKA2, SKI, SKIDA1, SKP1, SLAIN1, SLAIN2, SLC12A2, SLC12A7, SLC16A10, SLC16A14, SLC17A7, SLC1A2, SLC1A3, SLC1A4, SLC22A5, SLC24A3,
SLC25A12, SLC25A23, SLC25A32, SLC25A36, SLC25A44, SLC25A46, SLC29A2, SLC2A1, SLC2A3, SLC2A4RG, SLC30A10, SLC35D1, SLC35F1, SLC36A1, SLC38A1, SLC38A2, SLC39A10, SLC40A1, SLC41A1, SLC41A3, SLC43A2, SLC44A1, SLC46A1, SLC4A7, SLC5A3,
SLC60A2, SLC6A6, SLC6A8, SLC71A1, SLC7A1, SLC7A11, SLC7A2, SLC7A5, SLC8A1, SLC9A2, SLF2, SLMAP, SLTM, SLX9, SMAD2, SMAD4, SMAD5, SMAD7, SMARCAD1, SMARCD2, SMCR8, SMG1, SMIM13, SMOC1, SMOC2,
SMS, SMURF1, SMURF2, SMYD2, SNAP91, SNAPIN, SNIP1, SNN, SNRPD1, SNTB1, SNTB2, SNX10, SNX16, SNX22, SNX5, SNX6, SOBP, SOCS5, SOCS6, SOD2, SON, SOS1, SOS2, SOWAHC, SOX4,
SOX5, SP1, SPAG9, SPARCL1, SPART, SPATA2, SPECC1L, SPHK2, SPIN1, SPIN4, SPIRE1, SPN, SPOCK1, SPOPL, SPRY2, SPRY4, SPTBN1, SPTSSB, SPTY2D1, SRF, SRP54, SRPK1, SRPK2, SRPX, SRSF11,
SRSF2, SRSF3, SRSF7, SRSF8, SRXN1, SSH1, SSH2, SSR1, SSU72, ST3GAL3, ST3GAL6, STAG1, STARD10, STARD13, STARD7, STAT3, STAU1, STC1, STC2, STIM2, STIMATE, STK11, STK17B, STK35, STK38,
STK38L, STK4, STOM, STON2, STX12, STX16, STX16-NPEPL1, STX3, STX4, STX6, STX7, SUB1, SUDS3, SUGP2, SULF1, SUMF1, SUMF2, SUMO2, SUN2, SURF4, SVIL, SWSAP1, SYAP1, SYBU, SYDE1,
SYN2, SYNCRIP, SYNJ1, SYNM, SYT1, SYT13, SYT16, SYT4, SZRD1, TACC1, TAF5L, TAGLN2, TANC1, TAOK1, TAPT1, TAX1BP1, TBC1D13, TBC1D14, TBC1D2B, TBC1D4, TBC1D8, TBC1D9, TBCEL, TBL1X, TBL1XR1,
TBPL1, TBX19, TBX3, TCEA1, TCF4, TCF7L1, TCIM, TEAD1, TEK, TENM3, TENT2, TENT5A, TENT5B, TENT5C, TERF2, TES, TET3, TEX2, TEX261, TFAP2C, TFB1M, TFDP2, TGFB1I1, TGFBR1, TGFBR2,
TGFBRAP1, TGIF2, TGOLN2, THAP1, THOP1, THRA, THSD4, THUMPD3, TIGAR, TIGD5, TIMM23, TIMP2, TJP2, TLCD4, TLR7, TM2D2, TMBIM1, TMBIM6, TMCC1, TMED10, TMED7, TMEM109, TMEM127, TMEM151B, TMEM167B,
TMEM168, TMEM170A, TMEM170B, TMEM183A, TMEM245, TMEM248, TMEM250, TMEM254, TMEM256-PLSCR3, TMEM43, TMEM47, TMEM50A, TMEM50B, TMEM54, TMEM63B, TMEM64, TMEM87B, TMEM9, TMEM9B, TMF1, TMOD2, TMOD3, TMPPE, TMSB10, TMSB4X,
TMTC3, TNFRSF10B, TNFRSF10D, TNFRSF19, TNFRSF21, TNFRSF8, TNFSF10, TNFSF11, TNIP2, TNKS, TNNT2, TNPO1, TNRC6A, TNRC6B, TNRC6C, TOB1, TOB2, TOGARAM1, TOLLIP, TOM1L1, TOM1L2, TOMM70, TOPORS, TP53INP1, TP53RK,
TPP1, TPRG1L, TRAK1, TRAK2, TRAM1, TRAPPC10, TRAPPC4, TRERF1, TRIB1, TRIM11, TRIM2, TRIM23, TRIM24, TRIM3, TRIM37, TRIM4, TRIM59, TRIO, TRIOBP, TRIP10, TROAP, TRPC3, TSC1, TSC22D1, TSG101,
TSHZ1, TSKU, TSPAN3, TSPAN9, TSPYL2, TTC14, TTL, TTN, TTYH3, TUBB4A, TUBB4B, TUBB6, TUBE1, TUBGCP4, TUBGCP5, TULP4, TVP23B, TWF1, TXNDC9, TXNIP, TYW1, TYW1B, U2SURP, UBAP2L, UBB,
UBC, UBE2B, UBE2D1, UBE2D2, UBE2D3, UBE2G1, UBE2G2, UBE2I, UBE2K, UBE2W, UBE3B, UBE4A, UBN2, UBQLN1, UBR1, UBR5, UBR7, UBXN2A, UBXN2B, UEVLD, UGCG, UGGT1, UGT8, UHMK1, ULK2,
UNC119B, UNC45B, UQCRB, USB1, USF3, USP13, USP2, USP28, USP3, USP31, USP32, USP33, USP37, USP38, USP47, USP48, USP6, USP9X, VAMP1, VAMP3, VAMP4, VANGL1, VAV2, VBP1, VCF1,
VCP, VCPIP1, VCPKMT, VGLL4, VHL, VLDLR, VMP1, VOPP1, VPS13C, VPS13D, VPS37A, VPS37B, VPS37C, VSIG10, VTI1A, VTI1B, WASHC4, WASL, WBP4, WDFY3, WDR1, WDR20, WDR33, WDR36, WDR47,
WDR59, WDR82, WEE1, WIPF2, WNK1, WNK3, WNT5A, WRN, WRNIP1, WSB1, XPO4, XPO7, XRN1, XTBD1, XXYLT1, YEATS4, YES1, YIPF4, YIPF5, YME1L1, YTHDF2, YWHAB, YWHAG, YWHAH, YY1,
ZBED3, ZBED4, ZBTB16, ZBTB18, ZBTB20, ZBTB33, ZBTB35, ZBTB37, ZBTB38, ZBTB4, ZBTB41, ZBTB47, ZBTB5, ZBTB7A, ZBTB7B, ZBTB8A, ZC3H12C, ZC3H14, ZC3HAV1L, ZCCHC14, ZCCHC2, ZCCHC24, ZDHHC1, ZDHHC17, ZDHHC23,
ZDHHC6, ZDHHC7, ZDHHC9, ZEB1, ZEB2, ZFAND5, ZFHX3, ZFP91, ZFPM2, ZFYVE26, ZFYVE9, ZHX1, ZHX2, ZIC5, ZMAT3, ZNF107, ZNF12, ZNF134, ZNF148, ZNF2, ZNF202, ZNF217, ZNF236, ZNF24, ZNF25,
ZNF250, ZNF264, ZNF274, ZNF275, ZNF282, ZNF3, ZNF317, ZNF337, ZNF33B, ZNF367, ZNF417, ZNF445, ZNF451, ZNF507, ZNF512B, ZNF526, ZNF529, ZNF543, ZNF567, ZNF587, ZNF594, ZNF652, ZNF678, ZNF696, ZNF704,
ZNF711, ZNF714, ZNF721, ZNF747, ZNF791, ZNF800, ZNF827, ZNFX1, ZNHIT1, ZNHIT6, ZNRF3, ZSCAN25, ZYG11B

microRNA: hsa-miR-301a-3p
